GO term: mitotic sister chromatid separation
Species: Nakaseomyces glabratus CBS 138
Database: Gene Ontology annotations
Description: The process in which sister chromatids are physically detached from each other during mitosis.
Identifier: GO:0051306
Synonyms: mitotic sister chromatid resolution; sister chromatid separation during mitosis
Parent terms: is a chromosome separation; is a mitotic cell cycle process; part of mitotic sister chromatid segregation
Aspect: biological process
Evidence codes: IEA electronic annotation

Genes annotated directly (2):
- CAGL0L09823g: acts upstream of or within, IEA
- CAGL0I02288g: acts upstream of or within, IEA
